Gene set: PMC2696318__F3
Species: Homo sapiens
Database: Harmonizome dataset PFOCR Pathway Figure Associations 2023
Description: ROLES OF THE RAF/MEK/ERK PATHWAY IN CELL GROWTH, MALIGNANT TRANSFORMATION AND DRUG RESISTANCE (Pathway Figure Optical Character Recognition, )
Study: PMC2696318
Link: https://pfocr.wikipathways.org/figures/PMC2696318__F3.html
Set type: pathway

Genes (8):
BRAF, PDK1, MTOR, PTEN, BAD, MDM2, FOXO3, GRB2
